Organism: Mus musculus
Source: Enrichr library MGI Mammalian Phenotype Level 4 2024
Set type: genes associated with a phenotype
Resource: http://www.informatics.jax.org/

Genes (35):
- Esrrb (estrogen related receptor, beta)
- Gab1 (growth factor receptor bound protein 2-associated protein 1)
- Mga (MAX gene associated)
- Mapk14 (mitogen-activated protein kinase 14)
- Pnpla6 (patatin-like phospholipase domain containing 6)
- Tlk2 (tousled-like kinase 2 (Arabidopsis))
- Hand1 (heart and neural crest derivatives expressed 1)
- Egfr (epidermal growth factor receptor)
- Cul7 (cullin 7)
- Rtel1 (regulator of telomere elongation helicase 1)
- Mecr (mitochondrial trans-2-enoyl-CoA reductase)
- Csde1 (cold shock domain containing E1, RNA binding)
- Asb4 (ankyrin repeat and SOCS box-containing 4)
- Alkbh1 (alkB homolog 1, histone H2A dioxygenase)
- Mdfi (MyoD family inhibitor)
- Prdm1 (PR domain containing 1, with ZNF domain)
- Thbd (thrombomodulin)
- Tfdp1 (transcription factor Dp 1)
- Hgf (hepatocyte growth factor)
- Met (met proto-oncogene, receptor tyrosine kinase)
- Il11ra1 (interleukin 11 receptor subunit alpha 1)
- Tfap2c (transcription factor AP-2, gamma)
- THUMPD3-AS1
- Fen1 (flap structure specific endonuclease 1)
- Cops2 (COP9 signalosome subunit 2)
- Ehmt2 (euchromatic histone lysine N-methyltransferase 2)
- Mfn2 (mitofusin 2)
- Elavl1 (ELAV like RNA binding protein 1)
- Pcgf6 (polycomb group ring finger 6)
- Epcam (epithelial cell adhesion molecule)
- Egln1 (egl-9 family hypoxia-inducible factor 1)
- Kansl3 (KAT8 regulatory NSL complex subunit 3)
- Ttpa (tocopherol (alpha) transfer protein)
- Aurkb (aurora kinase B)
- Ddx3x (DEAD box helicase 3, X-linked)

Gene list: Decreased Trophoblast Giant Cell Number MP:0001713
